Organism: Mus musculus
Source: Mouse Genome Informatics, Mammalian Phenotype annotations of single-gene genotypes

Genes whose perturbation gives this phenotype (1):
- Tgfb2 (transforming growth factor, beta 2): Tgfb2<tm1Doe>/Tgfb2<+> PMID:12220125

Phenotype: bulbourethral gland hyperplasia
increase in the number of normal cells in normal arrangement in the bulbourethral gland, typically resulting in increased size
Identifier: MP:0001170
Synonyms: bulbo-urethral gland hyperplasia; Cowper's gland hyperplasia; hyperplastic bulbourethral gland; hyperplastic Cowper's gland; Mery gland hyperplasia
Parent terms: is a abnormal bulbourethral gland morphology
